Disease: childhood-onset dystonia with optic atrophy and basal ganglia abnormalities
Species: Caenorhabditis elegans
Database: Alliance of Genome Resources disease annotations
Description: A dystonia that is characterized by characterized by onset of involuntary movements in the first decade of life and that has material basis in homozygous or compound heterozygous mutation in the MECR gene on chromosome 1p35. Optic atrophy develops around the same time or slightly later.
Identifier: DOID:0081419
Synonyms: DYSTONIA 29, CHILDHOOD-ONSET; DYT29; DYTOABG; MECR-related neurologic disorder; MEPAN syndrome; mitochondrial enoyl CoA reductase protein-associated neurodegeneration
Parent terms: is a autosomal recessive disease; is a dystonia; is a optic atrophy; is a basal ganglia disease
Evidence codes: IEA electronic annotation

Associated genes (2):
- mecr-2 (Enoyl-): implicated via orthology, IEA based on MECR (Hsa), Mecr (Dme)
- mecr-1 (Enoyl-): implicated via orthology, IEA based on MECR (Hsa), Mecr (Dme)
